C-type glycerophospholipase activity
Drosophila melanogaster, Gene Ontology annotations

A glycerophospholipase activity that cleaves the first phosphodiester bond between the phosphate and glycerol, producing a mono- or a diacylglycerol, depending on whether the substrate is a lysoglycerophospholipid or a glycerophospholipid.

Identifier: GO:0004629
Synonyms: C-type phospholipase activity; phospholipase C activity
Parent terms: is a glycerophospholipase activity; is a phosphoric diester hydrolase activity
Child terms with annotated genes: phosphatidylinositol-4,5-bisphosphate phospholipase C activity (3); phosphatidylcholine phospholipase C activity (1); phosphatidylinositol phospholipase C activity (1)
Aspect: molecular function
Evidence codes: TAS traceable author statement

Genes annotated directly (1):
- norpA (no receptor potential A): enables, TAS PMID:10611962

Further genes annotated to more specific terms (4):
Plc21C, sl, CG17192, CG3376
